Thenalidine H1-Antihistamine Action
Mus musculus, SMPDB, Enrichment Map gene sets

Identifier: SMP0062894
Note: members projected from human orthologs

Genes (8):
Prkcb, Nfkb1, Plcb1, Gng2, Itpr1, Gnb1, Gnaq, Hrh1
